Phenotype: decreased protein localization to mitochondrion, with protein mislocalized to cytoplasmic foci
Species: Schizosaccharomyces pombe
Database: PomBase single-locus phenotype annotations
Description: A cell phenotype observed in the vegetative growth phase of the life cycle in which the localization of a protein to the mitochondrion is decreased, and the protein is instead visible in one or a few foci or dots in the cytoplasm.
Identifier: FYPO:0007039
Synonyms: decreased protein localisation to mitochondrion, with protein mislocalised to cytoplasmic foci; decreased protein localization to mitochondrion, with protein mislocalized to cytoplasmic foci, during vegetative growth
Parent terms: is a decreased protein localization to mitochondrion

Genes whose perturbation gives this phenotype (1):
- phb2 (prohibitin Phb2): phb2+ (wild_type, Overexpression, microscopy) PMID:30181366
